Organism: Rattus norvegicus
Source: Gene Ontology annotations
Aspect: biological process
Evidence codes: IDA direct assay; IEA electronic annotation; ISO sequence orthology; ISS sequence or structural similarity

Genes annotated directly (5):
- Ephb1 (Eph receptor B1): involved in, ISS; IEA; ISO
- Fat2 (FAT atypical cadherin 2): involved in, ISS; ISO
- Marcks (myristoylated alanine rich protein kinase C substrate): involved in, IDA PMID:19509053
- Tek (TEK receptor tyrosine kinase): involved in, IEA
- Vwf (von Willebrand factor): acts upstream of or within, ISO | involved in, ISO

Genes annotated directly: involved in, IEA; ISO (7):
- Cdh11 (cadherin 11)
- Coro1a (coronin 1A)
- Itga2 (integrin subunit alpha 2)
- Itga5 (integrin subunit alpha 5)
- Itgav (integrin subunit alpha V)
- Itgb3 (integrin subunit beta 3)
- Smad6 (SMAD family member 6)

Genes annotated directly: acts upstream of or within, ISO (7):
Angpt1 Gas6 Myo1g Ppard Rpl29 Sorbs3 Ttyh1

Genes annotated directly: involved in, ISO (4):
- Atp1b2 (ATPase Na+/K+ transporting subunit beta 2)
- Itga6 (integrin subunit alpha 6)
- Itgb1 (integrin subunit beta 1)
- Prkx (protein kinase cAMP-dependent X-linked catalytic subunit)

Further genes annotated to more specific terms (160):
Abl1, Actn1, Actn2, Actn3, Adam9, Adamts12, Agt, Ajuba, Akip1, Angptl3, Antxr1, Anxa2, Arhgap6, Axl, B4galt1, Bcam, Bcan, Bcl2, Bcl2l11, Bcr, Ccl21, Ccn2, Cd34, Cd63, Cd96,
Cdk5, Cgnl1, Cntn2, Col13a1, Col3a1, Coro2b, Ctnnb1, Cttn, Dag1, Ddr1, Dlc1, Eda, Efna1, Emilin1, Emp2, Epb41l5, Epdr1, Epha1, Ephb3, Fer, Fermt1, Fermt2, Fermt3, Fga, Fgb,
Fgg, Fn1, Fndc3b, Fras1, Frem1, Frem2, Frem3, Fzd4, Fzd7, Gp5, Hoxd3, Hpse, Id1, Ilk, Itga1, Itga10, Itga11, Itga2b, Itga4, Itga7, Itga8, Itga9, Itgad, Itgae, Itgal,
Itgam, Itgax, Itgb1bp1, Itgb2, Itgb4, Itgb5, Itgb6, Itgb7, Itgbl1, Jam3, Kif14, L1cam, Lama5, Lamb1, Lamb2, Lamb3, Lamc1, Lims1, Lypd3, Madcam1, Megf9, Mertk, Mia, Micall2, Mkln1,
Msln, Mslnl, Muc4, Nid1, Nid2, Npnt, Ntn4, Otoa, Parva, Parvb, Pdpk1, Peak1, Pecam1, Pip5k1a, Plaur, Popdc1, Ptk2b, Ptprk, Pxn, Rab1a, Rac1, Radil, Rcc2, Rhoa, Rhod,
Rhpn1, Rsu1, Sirpa, Sned1, Sorbs1, Spag6l, Src, Srcin1, Srf, Srgap2, Ston1, Strc, Svep1, Taok2, Tecta, Tesk2, Thsd1, Thy1, Tiam1, Tmem8b, Tnfrsf12a, Tnn, Tns1, Tnxb, Trpm7,
Tsc1, Tspan11, Tyro3, Vamp3, Vcam1, Vtn, Vwa2, Whamm, Zfp469, Zyx

GO term: cell-substrate adhesion
The attachment of a cell to the underlying substrate via adhesion molecules.
Identifier: GO:0031589
Parent terms: is a cell adhesion
Child terms with annotated genes: substrate-dependent cell migration, cell attachment to substrate (3); cell-matrix adhesion (132); substrate adhesion-dependent cell spreading (45); cell-abiotic substrate adhesion (1)
